Organism: Homo sapiens
Source: TFLink, small- and large-scale evidence

Targets (15):
ZNF718, PLA2G6, ACACB, PCGF3, AJUBA, HIBADH, SP2, CCDC187, ELP3, LRRC27, ISLR, FANCG, WSB2, CHRNA4, FLAD1

Transcription factor: MYF6 (myogenic factor 6)
